# ichthyosis follicularis-alopecia-photophobia syndrome 1

Organism: Xenopus laevis
Source: Alliance of Genome Resources disease annotations
Evidence codes: IEA electronic annotation

A syndrome characterized by ichthyosis follicularis, atrichia, and photophobia that has material basis in hemizygous or homozygous mutation in the MBTPS2 gene on chromosome Xp22.12.

Associated genes (1):
- mbtps2.L (membrane bound transcription factor peptidase, site 2 L homeolog): implicated via orthology, IEA based on MBTPS2 (Hsa)

Identifier: DOID:0111821
Synonyms: ichthyosis follicularis, atrichia, and photophobia with or without brain anomalies, retardation, ectodermal dysplasia, skeletal malformations, Hirschsprung disease, ear/eye anomalies, cleft palate/cryptorchidism, and kidney dysplasia/hypoplasia; ichthyosis follicularis-atrichia-photophobia syndrome 1; IFAP1; IFAP syndrome 1; IFAP syndrome-1 with or without Bresheck syndrome; IFAP syndrome with or without Bresheck syndrome
Parent terms: is a X-linked recessive disease; is a IFAP Syndrome
